GO term: negative regulation of phosphate transmembrane transport
Species: Escherichia coli K-12
Database: Gene Ontology annotations
Description: Any process that stops, prevents, or reduces the frequency, rate or extent of phosphate transmembrane transport.
Identifier: GO:2000186
Synonyms: negative regulation of phosphate membrane transport
Parent terms: is a negative regulation of transmembrane transport; is a regulation of phosphate transmembrane transport
Regulates: negatively regulates phosphate ion transmembrane transport
Aspect: biological process
Evidence codes: IBA biological aspect of ancestor; IMP mutant phenotype

Genes annotated directly (1):
- phoU (negative regulator of the pho regulon): involved in, IMP PMID:12147514; IMP PMID:1459954; IMP PMID:19047379; IBA
